# OBSCN (obscurin, cytoskeletal calmodulin and titin-interacting RhoGEF)

Organism: Homo sapiens
Source: KEA3, Cheng.PPI library
Content: binding partners compiled by Cheng and colleagues

Interacting proteins (8):
ANK1 ANK2 CALM1 DNAJB5 KCTD6 MYH2 SUMO1 TTN
